Organism: Candida albicans SC5314
Source: Gene Ontology annotations
Aspect: biological process
Evidence codes: IMP mutant phenotype

Genes annotated directly (2):
- PEX8 (Pex8p): acts upstream of or within, IMP PMID:37072087
- SKY1: acts upstream of or within, IMP PMID:37082713

Further genes annotated to more specific terms (60):
- AFT2 (Aft2p)
- ASC1 (40S ribosomal protein RACK1)
- ASH1 (DNA-binding transcription repressor)
- CAALFM_C202930CA (uncharacterized protein)
- CAALFM_C210050WA (ubiquitin-specific protease)
- CAALFM_C603380WA (uncharacterized protein)
- CAALFM_C701270CA (uncharacterized protein)
- CBK1 (serine/threonine protein kinase)
- CDC28 (cyclin-dependent serine/threonine-protein kinase)
- CDC7 (serine/threonine protein kinase)
- CEK1 (mitogen-activated serine/threonine-protein kinase)
- CLA4 (serine/threonine protein kinase)
- CPH1 (homeodomain family transcription factor)
- CRZ1 (DNA-binding transcription factor)
- CSH3 (Csh3p)
- CST20 (mitogen-activated protein kinase kinase kinase kinase)
- CWR1
- CYR1 (adenylate cyclase)
- DBF4 (protein serine/threonine kinase activating protein)
- ECM7 (Ecm7p)
- EFG1 (KilA-N domain-containing central transcriptional regulator EFG1)
- GCN4 (amino acid starvation-responsive transcription factor)
- GPA2 (guanine nucleotide-binding protein subunit alpha)
- GPR1 (Gpr1p)
- GST2 (glutathione S-transferase GST2)
- HAP2 (Hap2p)
- HAP5 (Hap5p)
- HDA1 (histone deacetylase)
- HMS1 (Hms1p)
- HOG1 (mitogen-activated protein kinase)
- HRR25 (serine/threonine protein kinase)
- HST3 (NAD-dependent histone deacetylase)
- HST7 (mitogen-activated protein kinase kinase)
- MKC1 (mitogen-activated serine/threonine-protein kinase)
- NIK1 (Nik1p)
- OFD1 (oxidative DNA demethylase)
- PHO81 (Pho81p)
- PSY2 (Psy2p)
- PSY4
- PTP2 (tyrosine protein phosphatase)
- PTP3 (tyrosine protein phosphatase)
- RAD6 (E2 ubiquitin-conjugating protein)
- RAS1 (Ras family GTPase)
- RGD1 (Rgd1p)
- RPS23A (40S ribosomal protein uS12)
- SCH9 (serine/threonine protein kinase)
- SEF1 (Sef1p)
- SIT4 (type 2A-related serine/threonine-protein phosphatase)
- SKN7 (kinase-regulated stress-responsive transcription factor)
- SNF5 (Snf5p)
- SPT6 (chromatin-remodeling histone chaperone)
- SRR1 (Srr1p)
- SRV2 (adenylate cyclase-binding protein)
- SSK1 (mitogen-activated protein kinase kinase kinase)
- TPK2 (cAMP-dependent protein kinase catalytic subunit)
- TRX1 (thioredoxin)
- UBP6 (ubiquitin-specific protease)
- UME6 (Zn(II)2Cys6 transcription factor UME6)
- VMA7 (H(+)-transporting V1 sector ATPase subunit F)
- YPD1 (Ypd1p)

GO term: regulation of response to stress
Any process that modulates the frequency, rate or extent of a response to stress. Response to stress is a change in state or activity of a cell or an organism (in terms of movement, secretion, enzyme production, gene expression, etc.) as a result of a disturbance in organismal or cellular homeostasis, usually, but not necessarily, exogenous (e.g. temperature, humidity, ionizing radiation).
Identifier: GO:0080134
Parent terms: is a regulation of response to stimulus
Regulates: regulates response to stress
Child terms with annotated genes: regulation of cellular response to stress (27); regulation of filamentous growth of a population of unicellular organisms in response to heat (9); regulation of filamentous growth of a population of unicellular organisms in response to starvation (27); regulation of response to oxidative stress (7)
